# nonphotosensitive trichothiodystrophy 6

Organism: Saccharomyces cerevisiae S288C
Source: Alliance of Genome Resources disease annotations
Evidence codes: IEA electronic annotation

A nonphotosensitive trichothiodystrophy that has material basis in homozygous or compound heterozygous mutation in the GTF2E2 gene on chromosome 8p12.

Associated genes (1):
- TFA2 (transcription factor TFIIE subunit TFA2): implicated via orthology, IEA based on GTF2E2 (Hsa)

Identifier: DOID:0111872
Synonyms: trichothiodystrophy-6; TTD6
Parent terms: is a autosomal recessive disease; is a nonphotosensitive trichothiodystrophy
